vitamin D catabolic process (GO:0042369)
Rattus norvegicus, miEAA, GO Annotations indirect mature

microRNAs (1):
- rno-miR-125b-5p
